INDOPROFEN
Homo sapiens, Harmonizome dataset DGIdb Drug Targets 2026

A monocarboxylic acid that is propionic acid in which one of the hydrogens at position 2 is substituted by a 4-(1-oxo-1,3-dihydroisoindol-2-yl)phenyl group. Initially used as an anti-inflammatory and analgesic, it was withdrawn from the market due to causing severe gastrointestinal bleeding. It has been subsequently found to increase production of the survival motor neuron protein. (Chemical Entities of Biological Interest Ontology, CHEBI_76162)

Link: https://dgidb.org/results?searchType=drug&searchTerms=INDOPROFEN
Set type: drug
Association: protein-drug associations by data aggregation and curation
Measurement: association by data aggregation

Genes (12):
NFKB2, RELA, NFKB1, PTGS1, SMN2, SMN1, PTGS2, NPC1, RAB9A, HTT, GLP1R, TP53
